# HARMAN

Organism: Homo sapiens
Source: DGIdb

Targets (6):
- CYP2D6 (cytochrome P450 family 2 subfamily D member 6 (gene/pseudogene)): DTC
- RAD54L (RAD54 like): DTC
- CYP3A4 (cytochrome P450 family 3 subfamily A member 4): DTC
- CYP1A2 (cytochrome P450 family 1 subfamily A member 2): DTC
- ATAD5 (ATPase family AAA domain containing 5): DTC
- HSD17B10 (hydroxysteroid 17-beta dehydrogenase 10): DTC
